# embryonic/larval anterior spiracle

Organism: Drosophila melanogaster
Source: FlyBase phenotype annotations (phenotypic class, or the anatomical structure affected)

Embryonic/larval spiracle housed in a protrusion of the prothoracic segment. These spiracles only become functional in the second instar when the spiracle has a club-like structure with eight lobes. A fine thread from the anterior spiracular gland is associated with each of the lobes. Late in the second instar, 8 protruding branches (papillae) develop around this club like structure, these become the spiracular ducts of the third instar spiracle, each with a spiracular opening.

Genes whose perturbation gives this phenotype (7):
- babo (baboon): babo<k07737> PMID:9887103; babo<52> PMID:9887103; babo<32> PMID:9887103
- dare (defective in the avoidance of repellents): dare<102> PMID:10498693
- ftz-f1 (ftz transcription factor 1): ftz-f1<hs.PM> (heat sensitive) PMID:11060234
- hop (hopscotch): hop<T42> PMID:9032284
- Kr-h1 (Kruppel homolog 1): Kr-h1<k04411> PMID:15031105
- Ser (Serrate): Ser<Rx112> PMID:8162853; Ser<Rx103> PMID:8162853; Ser<Rx111> PMID:8162853; 5 more
- tyn (trynity): tyn<2> (larval stage) PMID:30576352; tyn<1> (larval stage) PMID:30576352

Identifier: FBbt:00000407
Synonyms: larval anterior spiracle
Parent terms: is a embryonic/larval spiracle; part of prothoracic segment
Child terms with annotated genes: papilla of larval anterior spiracle (1)
